tarsal bone
Mus musculus, Alliance of Genome Resources curated wild-type expression

Identifier: EMAPA:25072
Parent terms: is a foot bone; is a carpal/tarsal bone; part of tarsus
Child terms with annotated genes: calcaneus (3); talus (4)
Aspect: anatomical structure

Genes expressed here (6):
- Chrd (chordin): (TS23, RNA in situ) PMID:10767089
- Hoxa11 (homeobox A11): (TS27, knock-in reporter) PMID:34010606
- Ptp4a1 (protein tyrosine phosphatase 4a1): (TS26, RNA in situ) PMID:10194868
- Rspry1 (ring finger and SPRY domain containing 1): (TS26, immunohistochemistry) PMID:26365341
- Slc10a7 (solute carrier family 10 (sodium/bile acid cotransporter family), member 7): (TS28, RNA in situ) PMID:30082715
- Stc1 (stanniocalcin 1): (TS24, immunohistochemistry) PMID:11691643; (TS23, immunohistochemistry) PMID:11691643

Further genes annotated to more specific terms (5):
Adamtsl2, Col10a1, Col2a1, Gdf5, Smo
